# Familial Erythroleukemia

Organism: Rattus norvegicus
Source: Rat Genome Database disease ontology annotations
Evidence codes: ISO sequence orthology

Genes annotated directly (1):
- Erbb3 (erb-b2 receptor tyrosine kinase 3): ISO from OMIM

Identifier: DOID:9008420
Synonyms: acute myelogenous leukemia, M6; familial Di Guglielmo disease
Parent terms: is a erythroleukemia; is a acute myeloid leukemia
